Organism: Rattus norvegicus
Source: miEAA, miRBase Seed family mature

microRNAs (1):
rno-miR-3569

microRNA set: GAGGACA
